Disease: nuclear type mitochondrial complex I deficiency 29
Species: Mus musculus
Database: Alliance of Genome Resources disease annotations
Description: A nuclear type mitochondrial complex I deficiency that has material basis in homozygous or compound heterozygous mutation in the TMEM126B gene on chromosome 11q14.1.
Identifier: DOID:0112084
Synonyms: MC1DN29; TMEM126B-RELATED CONDITION
Parent terms: is a autosomal recessive disease; is a nuclear type mitochondrial complex I deficiency
Evidence codes: IEA electronic annotation

Associated genes (1):
- Tmem126b (transmembrane protein 126B): implicated via orthology, IEA based on TMEM126B (Hsa)
